Organism: Rattus norvegicus
Source: Rat Genome Database disease ontology annotations
Evidence codes: IDA direct assay; IEP expression pattern; IMP mutant phenotype; ISO sequence orthology

Genes annotated directly (57):
- Cd36 (CD36 molecule): ISO PMID:24280415
- Mir155 (microRNA 155): ISO PMID:26867493
- Srebf2 (sterol regulatory element binding transcription factor 2): treatment, IEP PMID:24814604
- Ca3 (carbonic anhydrase 3): IEP PMID:23083309
- Lbp (lipopolysaccharide binding protein): treatment, IEP PMID:23277536
- Sod2 (superoxide dismutase 2): IEP PMID:11477087
- Hamp (hepcidin antimicrobial peptide): IEP PMID:19253830
- Sod1 (superoxide dismutase 1): ISO from CTD PMID:19951287
- Tnf (tumor necrosis factor): susceptibility, ISO PMID:9214463 | treatment, IEP PMID:20143470; IEP PMID:29399060
- Dnmt1 (DNA methyltransferase 1): ISO PMID:22905112
- Ctsb (cathepsin B): IEP PMID:17850215
- Serpine1 (serpin family E member 1): IEP PMID:25561792
- C3 (complement C3): ameliorates, ISO PMID:17321001 | severity, IEP PMID:36653797
- Birc3 (baculoviral IAP repeat-containing 3): ISO PMID:29307797
- Ppargc1b (PPARG coactivator 1 beta): treatment, IEP PMID:24814604
- Rela (RELA proto-oncogene, NF-kB subunit): treatment, IEP PMID:29399060; IEP PMID:31116255
- Arrb2 (arrestin, beta 2): ISO PMID:33871024 | ameliorates, ISO PMID:33871024
- Hmgcr (3-hydroxy-3-methylglutaryl-CoA reductase): treatment, IEP PMID:24814604
- Crp (C-reactive protein): IEP PMID:21806828
- Adipoq (adiponectin, C1Q and collagen domain containing): ISO PMID:16115302
- Ocln (occludin): treatment, IEP PMID:31116255
- Ppara (peroxisome proliferator activated receptor alpha): ISO from CTD PMID:18703563
- Ren (renin): severity, IEP PMID:36653797
- Serpinf1 (serpin family F member 1): IEP PMID:18996124
- Ar (androgen receptor): severity, IEP PMID:11447013
- Pemt (phosphatidylethanolamine N-methyltransferase): IEP PMID:17156888
- Nr1h3 (nuclear receptor subfamily 1, group H, member 3): severity, IEP PMID:36653797 | treatment, IMP PMID:26256083
- Scarb1 (scavenger receptor class B, member 1): treatment, IEP PMID:24814604
- Cd68 (Cd68 molecule): treatment, IEP PMID:23277536; IEP PMID:29399060
- Cd14 (CD14 molecule): treatment, IEP PMID:23277536
- Ldlr (low density lipoprotein receptor): IEP PMID:20028367
- Tgfb1 (transforming growth factor, beta 1): treatment, IEP PMID:29399060
- Adra2a (adrenoceptor alpha 2A): ISO PMID:30009772
- Klf5 (KLF transcription factor 5): severity, IEP PMID:36653797
- Ccr5 (C-C motif chemokine receptor 5): disease progression, ISO PMID:27859576
- Tlr4 (toll-like receptor 4): severity, ISO PMID:21463341; ISO PMID:29884546 | treatment, IEP PMID:23277536
- Srebf1 (sterol regulatory element binding transcription factor 1): treatment, IEP PMID:24814604
- Ubd (ubiquitin like modifier D): ISO PMID:30009772
- Foxo1 (forkhead box O1): ISO PMID:30009772
- Aldh2 (aldehyde dehydrogenase 2 family member): IDA PMID:17058263 | susceptibility, ISO PMID:29063269 | treatment, ISO PMID:29156373
- Fkbp5 (FKBP prolyl isomerase 5): ISO PMID:33710653 | ameliorates, ISO PMID:33710653
- Nlrc5 (NLR family, CARD domain containing 5): ISO from CTD PMID:36708882
- C1qc (complement C1q C chain): ISO from CTD PMID:35789393
- Cyp2e1 (cytochrome P450, family 2, subfamily e, polypeptide 1): ISO PMID:24064383; ISO PMID:25583360; ISO from CTD PMID:26428356
- Stat4 (signal transducer and activator of transcription 4): IEP PMID:18296740
- Atg7 (autophagy related 7): ameliorates, ISO PMID:34303881 | exacerbates, ISO PMID:31235522
- Ccl2 (C-C motif chemokine ligand 2): treatment, ISO PMID:25557254; ISO PMID:30611703
- Bhmt (betaine-homocysteine S-methyltransferase): IEP PMID:23083309
- Cpt1a (carnitine palmitoyltransferase 1A): treatment, IEP PMID:24814604
- Ccr2 (C-C motif chemokine receptor 2): treatment, ISO PMID:25557254
- Tead1 (TEA domain transcription factor 1): ameliorates, ISO PMID:33710653
- Akt1 (AKT serine/threonine kinase 1): treatment, ISO PMID:28987868
- Tlr2 (toll-like receptor 2): treatment, IEP PMID:23277536
- Adipor2 (adiponectin receptor 2): treatment, IEP PMID:26115886; ISO PMID:18755807; ISO PMID:22013387; 1 more
- Cxcl1 (C-X-C motif chemokine ligand 1): ameliorates, ISO PMID:33710653
- Tjp1 (tight junction protein 1): treatment, IEP PMID:23277536
- Ppargc1a (PPARG coactivator 1 alpha): treatment, IEP PMID:24814604

Disease: metabolic dysfunction and alcohol associated liver disease
A steatotic liver disease characterized by at least one of five specified cardiometabolic risk factors and elevated alcohol consumption. This disease is distinguished from MASLD by increased alcohol consumption and from ALD by the evidence of one or more of the specified cardiometabolic risk factors. The five cardiometabolic risk factors are: (1) higher than normal body mass index or waist circumference; (2) higher than normal serum glucose or glycated hemoglobin level, or type 2 diabetes; (3) higher than normal blood pressure or hypertensive treatment; (4) higher than normal plasma triglycerides or lipid lowering treatment; and (5) lower than normal plasma high-density lipoprotein cholesterol.
Identifier: DOID:0070508
Synonyms: Alcoholic Fatty Liver; alcoholic steatohepatitis; metabolic dysfunction and alcohol related liver disease; MetALD
Parent terms: is a alcohol-associated liver disease; is a steatotic liver disease
